# 20332630-Table4

Organism: Homo sapiens
Source: Harmonizome dataset GeneSigDB Published Gene Signatures
Set type: PubMedID
Association: gene-PubMedID associations by PubMedID of publication reporting gene signature
Measurement: association by data aggregation

Genes (23):
- AREG (amphiregulin)
- CEP19 (centrosomal protein 19)
- CHAC1 (ChaC glutathione specific gamma-glutamylcyclotransferase 1)
- DEFB1 (defensin beta 1)
- FADS1 (fatty acid desaturase 1)
- HAPLN2 (hyaluronan and proteoglycan link protein 2)
- IRX4 (iroquois homeobox 4)
- MMP3 (matrix metallopeptidase 3)
- MYC (MYC proto-oncogene, bHLH transcription factor)
- NDUFV2 (NADH:ubiquinone oxidoreductase core subunit V2)
- OSBPL8 (oxysterol binding protein like 8)
- PFKP (phosphofructokinase, platelet)
- PLA1A (phospholipase A1 member A)
- PRKCA (protein kinase C alpha)
- RASD1 (ras related dexamethasone induced 1)
- SAA1 (serum amyloid A1)
- SAA2 (serum amyloid A2)
- SAA4 (serum amyloid A4, constitutive)
- SLC38A1 (solute carrier family 38 member 1)
- SLPI (secretory leukocyte peptidase inhibitor)
- STAP1 (signal transducing adaptor family member 1)
- UBD (ubiquitin like modifier D)
- ZEB1 (zinc finger E-box binding homeobox 1)

Study: PMID:20332630
Link: http://genesigdb.org/genesigdb/signaturedetail.jsp?signatureId=20332630-Table4
